Pleural Infection
Homo sapiens, DisGeNET, all sources

UMLS: C0919907
Class: Disease or Syndrome

Score below 0.1, mostly text-mined (6):
- C20orf181 (chromosome 20 putative open reading frame 181)
- IL1A (interleukin 1 alpha)
- IL1B (interleukin 1 beta)
- PLAT (plasminogen activator, tissue type)
- TNFRSF1B (TNF receptor superfamily member 1B)
- NLRP3 (NLR family pyrin domain containing 3)
